Organism: Homo sapiens
Source: Harmonizome dataset DisGeNET Gene-Disease Associations
Set type: disease
Association: gene-disease associations curated from genetic association studies
Measurement: genetic association by data aggregation from genome-wide association and other genetic association studies

Genes (46):
- FOXP3 (forkhead box P3)
- CCND1 (cyclin D1)
- TP53 (tumor protein p53)
- IFI27 (interferon alpha inducible protein 27)
- MLH1 (mutL homolog 1)
- PIK3CD (phosphatidylinositol-4,5-bisphosphate 3-kinase catalytic subunit delta)
- CDK1 (cyclin dependent kinase 1)
- GSN (gelsolin)
- PIK3CG (phosphatidylinositol-4,5-bisphosphate 3-kinase catalytic subunit gamma)
- TICAM2 (TIR domain containing adaptor molecule 2)
- FGFR3 (fibroblast growth factor receptor 3)
- PDCD4 (programmed cell death 4)
- PCNA (proliferating cell nuclear antigen)
- CASP8 (caspase 8)
- TMED7-TICAM2 (TMED7-TICAM2 readthrough)
- MSH2 (mutS homolog 2)
- BPIFA1 (BPI fold containing family A member 1)
- CTTN (cortactin)
- CKAP4 (cytoskeleton associated protein 4)
- TMED7 (transmembrane p24 trafficking protein 7)
- VEGFA (vascular endothelial growth factor A)
- STMN1 (stathmin 1)
- SERPINB4 (serpin family B member 4)
- PSMD9 (proteasome 26S subunit, non-ATPase 9)
- TP63 (tumor protein p63)
- EGFR (epidermal growth factor receptor)
- SOX2 (SRY-box transcription factor 2)
- MT2A (metallothionein 2A)
- AMOT (angiomotin)
- HRAS (HRas proto-oncogene, GTPase)
- PIK3CB (phosphatidylinositol-4,5-bisphosphate 3-kinase catalytic subunit beta)
- UVRAG (UV radiation resistance associated)
- RPE65 (retinoid isomerohydrolase RPE65)
- PIK3CA (phosphatidylinositol-4,5-bisphosphate 3-kinase catalytic subunit alpha)
- BCL2 (BCL2 apoptosis regulator)
- MSX2 (msh homeobox 2)
- MSH6 (mutS homolog 6)
- KRAS (KRas proto-oncogene, GTPase)
- PTEN (phosphatase and tensin homolog)
- CDKN2A (cyclin dependent kinase inhibitor 2A)
- DCTN6 (dynactin subunit 6)
- ZNRD2 (zinc ribbon domain containing 2)
- NOTCH1 (notch receptor 1)
- CASP3 (caspase 3)
- SPP1 (secreted phosphoprotein 1)
- ERBB2 (erb-b2 receptor tyrosine kinase 2)

Set: Inverted Papilloma
Link: https://www.disgenet.org/browser/0/1/0/C0206721
